achromatopsia 3
Drosophila melanogaster, Alliance of Genome Resources disease annotations

An achromatopsia that has material basis in homozygous or compound heterozygous mutation in the CNGB3 gene on chromosome 8q2.

Identifier: DOID:0110008
Synonyms: ACHM1; ACHM 3; ACHM3; Achromatopsia (cone degeneration, hemeralopia); Achromatopsia with myopia; CNGB3-RELATED DISORDER
Parent terms: is a autosomal recessive disease; is a achromatopsia
Evidence codes: IEA electronic annotation

Associated genes (1):
- CngB (Cyclic nucleotide-gated ion channel subunit B): implicated via orthology, IEA based on CNGB3 (Hsa), Cngb3 (Mmu)
